Organism: Caenorhabditis elegans
Source: WormEnrichr library Coexpression Predicted GO Cellular Component 2018
Set type: genes predicted for the term from their co-expression with genes already linked to it

Genes (176):
acaa-2, act-1, act-3, act-5, adk-1, aldo-1, alp-1, anmt-2, asb-2, asg-1, asg-2, atn-1, atp-2, atp-5, bckd-1B, C07D8.6, C14B9.10, C16A3.5, C18B2.5, C34C12.8, C45E5.1, cdh-10, cox-15, cox-4, cox-6A,
cox-7C, cpr-4, cpr-5, cri-3, csq-1, cts-1, ctsa-3.1, cyc-1, cyc-2.1, cyn-1, cyn-3, daf-22, dpy-13, dpy-5, ech-5, ech-7, eif-3.E, eif-3.H, elo-1, elo-2, etfa-1, etfb-1, exc-15, F01G4.6, F08F8.7,
F40A3.3, F54A3.5, F56F10.1, F58F12.1, fum-1, gas-1, gcst-1, got-1.2, got-2.2, gpd-2, gta-1, haf-4, haf-9, har-1, hpo-8, ife-1, immt-1, ivd-1, kat-1, kdp-1, ldp-1, lec-1, lev-11, lhgd-1, lpd-5,
mai-2, mbf-1, mdh-1, mdh-2, meic-1, men-1, mev-1, misc-1, moma-1, mpc-1, mpc-2, mppa-1, mrpl-11, mrpl-19, mrpl-22, mrpl-37, mrpl-47, mrpl-49, mrps-12, mrps-18B, mrps-25, ndab-1, ndab-2, ndua-12, ndua-2,
ndua-5, ndua-7, ndua-8, ndub-2, ndub-3, ndub-5, ndub-8, nduf-5, nduf-6, nduf-7, nduf-9, ndus-8, nduv-2, nep-17, nep-22, nuo-1, nuo-2, nuo-5, nuo-6, pas-4, pas-7, pbs-5, pcp-3, pcp-4, pdhb-1,
pgk-1, phb-2, pho-1, prdx-2, psme-3, R07E3.1, R102.4, R119.3, R31.2, rack-1, rhr-1, rol-6, rpia-1, rpl-14, rpl-18, rpl-35, rps-11, rps-15A, rps-5, sdha-1, sdhd-1, sel-9, smd-1, sod-1, sod-2,
sqt-1, suca-1, sucl-2, T02H6.11, T27E9.2, taco-1, tag-10, tba-4, tfg-1, timm-17B.1, timm-23, tomm-20, tpi-1, tspo-1, ucr-1, vha-1, vha-4, vha-6, W04C9.2, Y16B4A.2, Y22D7AL.10, Y37E3.17, Y39G8B.1, Y48G10A.1, Y82E9BR.3,
zip-3

Gene set: mitochondrial proton-transporting ATP synthase complex (GO:0005753)
